Disease: Weill-Marchesani syndrome
Species: Rattus norvegicus
Database: Rat Genome Database disease ontology annotations
Description: A syndrome characterized by short stature, brachycephaly and other facial abnormalities, brachydactyly, joint stiffness and distinctive ocular abnormalities.
Identifier: DOID:0050475
Synonyms: congenital mesodermal dysmorphodystrophies; congenital mesodermal dysmorphodystrophy; congenital mesodermal dystrophy; Marchesani Syndrome; Marchesani-Weill syndromes; spherophakia brachymorphia syndrome
Parent terms: is a autosomal genetic disease; is a syndrome; is a Hereditary Eye Diseases; is a Multiple Abnormalities; is a Dwarfism
Child terms with annotated genes: Weill-Marchesani syndrome 1 (2); Weill-Marchesani syndrome 2 (1); Weill-Marchesani syndrome 3 (1); Weill-Marchesani syndrome 4 (3)
Evidence codes: ISO sequence orthology; ISS sequence or structural similarity

Genes annotated directly (5):
- Ltbp2 (latent transforming growth factor beta binding protein 2): ISO from CTD; ISO from ClinVar PMID:17576681
- Fbn1 (fibrillin 1): ISO from CTD; ISO from ClinVar PMID:10189222; ISO PMID:12525539; 1 more
- Tnf (tumor necrosis factor): ISO PMID:15223607
- Adamts17 (ADAM metallopeptidase with thrombospondin type 1 motif, 17): ISS from MouseDO
- Adamts10 (ADAM metallopeptidase with thrombospondin type 1 motif, 10): ISO from CTD; ISO from ClinVar PMID:19836009; ISS from MouseDO | susceptibility, ISO PMID:34424262

Further genes annotated to more specific terms (1):
Adamtsl4
